Gene list: endodermal cell fate commitment
Species: Homo sapiens
Database: Harmonizome dataset GO Biological Process Annotations 2023
Description: The cell differentiation process that results in commitment of a cell to become part of the endoderm. (Gene Ontology, GO_0001711)
Link: http://amigo.geneontology.org/amigo/term/GO_0001711
Set type: biological process
Association: gene-biological process associations from curated gene annotations
Measurement: association by literature curation

Genes (10):
CDC73, CTR9, EOMES, LEO1, NANOG, PEX2, POU5F1, RTF1, SOX17, SOX2
